Gene set: 3'-5'-exoribonuclease activity (GO:0000175)
Species: Danio rerio
Database: FishEnrichr library GO Molecular Function 2018
Set type: genes annotated to a Gene Ontology molecular function

Genes (13):
- cnot8 (CCR4-NOT transcription complex, subunit 8)
- cnot7 (CCR4-NOT transcription complex, subunit 7)
- dis3l (DIS3 like exosome 3'-5' exoribonuclease)
- toe1 (target of EGR1, exonuclease)
- rexo2 (RNA exonuclease 2)
- usb1 (U6 snRNA biogenesis 1)
- eri1 (exoribonuclease 1)
- dis3 (DIS3 exosome endoribonuclease and 3'-5' exoribonuclease)
- pan2 (poly(A) specific ribonuclease subunit PAN2)
- dis3l2 (DIS3 like 3'-5' exoribonuclease 2)
- pan3 (poly(A) specific ribonuclease subunit PAN3)
- eri2 (ERI1 exoribonuclease family member 2)
- parn (poly(A)-specific ribonuclease (deadenylation nuclease))
